# adenocarcinoma; pancreatic neoplasm; pancreatic neoplasms

Organism: Homo sapiens
Source: Harmonizome dataset GAD Gene-Disease Associations
Set type: disease
Association: gene-disease associations curated from genetic association studies
Measurement: genetic association by data aggregation from genome-wide association and other genetic association studies

disease cluster belonging to disease group cancer (Genetic Association Database)

Genes (16):
- BRCA2 (BRCA2 DNA repair associated)
- CYP1A1 (cytochrome P450 family 1 subfamily A member 1)
- EGFR (epidermal growth factor receptor)
- GSTT1 (glutathione S-transferase theta 1)
- IGF1 (insulin like growth factor 1)
- IGF1R (insulin like growth factor 1 receptor)
- IGF2 (insulin like growth factor 2)
- IGF2R (insulin like growth factor 2 receptor)
- IGFBP1 (insulin like growth factor binding protein 1)
- IGFBP3 (insulin like growth factor binding protein 3)
- IGFBP5 (insulin like growth factor binding protein 5)
- IRS1 (insulin receptor substrate 1)
- IRS2 (insulin receptor substrate 2)
- IRS4 (insulin receptor substrate 4)
- MTHFR (methylenetetrahydrofolate reductase)
- SELE (selectin E)
